Organism: Aspergillus nidulans FGSC A4
Source: Gene Ontology annotations
Aspect: biological process
Evidence codes: IBA biological aspect of ancestor; IEA electronic annotation

Genes annotated directly (1):
- nudE: involved in, IBA

Genes annotated directly: involved in, IBA; IEA (6):
ANIA_01005, ANIA_02176, ANIA_04867, ANIA_05873, ANIA_08120, mipA

Further genes annotated to more specific terms (2):
- AN1361
- ANIA_03062 (protein pcpA)

GO term: microtubule nucleation
The process in which tubulin alpha-beta heterodimers begin aggregation to form an oligomeric tubulin structure (a microtubule seed). Microtubule nucleation is the initiating step in the formation of a microtubule in the absence of any existing microtubules ('de novo' microtubule formation).
Identifier: GO:0007020
Parent terms: is a microtubule cytoskeleton organization; part of microtubule polymerization
Child terms with annotated genes: microtubule nucleation by microtubule organizing center (3)
